secondary lysosome
Homo sapiens, Harmonizome dataset COMPARTMENTS Text-mining Protein Localization Evidence Scores

Vacuole formed by the fusion of a lysosome with an organelle (autosome) or with a primary phagosome. (Gene Ontology, GO_0005767)

Set type: cellular component
Association: protein-cellular component associations from automated text-mining of biomedical literature
Measurement: association by text-mining

Genes (320):
ACP3, LAMP1, CTSD, BECN1, FTH1, FTL, LAMP2, ATG5, MAP4, MAP1LC3B, MAPT, MAP2, CTSB, SQSTM1, SLC11A1, CTSS, ATG7, MTOR, RAB34, KRT83, GUSB, PIK3C3, CTSL, EEA1, ATG12,
DECR1, ATP12A, ATP4A, EPGN, ALB, MRC1, ACP2, MPO, TG, TECPR1, RILP, NLRP3, LYG2, TFRC, LPO, CAT, LYZ, APOE, IRGM, ULK1, PI3, ACOD1, CD4, EPG5, M6PR,
TFEB, MORN2, ARSH, SERPINA13P, DNAH8, SPNS1, HLA-B, CD63, DRG1, GAA, COMTD1, BHMT, MCOLN1, RNF185, EPX, BNIP3, CD68, SOD2, SMPD1, CARD17P, CTSG, ESX1, CLN6, FCGR2A, RAB24,
ATG16L1, TF, B4GALT7, PTBP2, REG3G, FLOT1, RAB22A, FXYD1, DEFA4, MAP1A, SYTL1, G6PC1, VTI1B, SNAPIN, CASP3, RAB7A, SLC25A30, HMGB1, AKT1, CLC, INS, TLR2, CTSC, ARSA, HCK,
CD164, CD1B, TNF, RAB5A, DPP7, CTSE, ATG4C, TLR9, BCKDHA, VMP1, IFIT5, ZNF85, NPRL2, EXOC2, NT5E, CERK, CD1C, CARD9, GLB1, CAMP, CD209, CLEC16A, EI24, HAVCR1, VAMP3,
ENTPD5, DAPK2, ATG14, WDR83, SCRG1, CD79A, PPA2, CD86, IGF2R, VAMP8, CRHBP, MAP2K2, MTM1, ITGAM, SLC4A1AP, PPP2R2B, ATP11A, RHO, RAP2B, CPNE1, NOS2, RBKS, BANF1, PPARGC1B, AQR,
VIPAS39, VAMP5, SLC34A1, PRL, ALPG, ALPL, ALPP, PRNP, MEFV, HLA-DPB1, DCTN1, UVRAG, SLC40A1, C7, MTR, CD40, VPS72, PIGB, ATG9A, WIPI1, RAB20, ATG3, LRRK2, PTPN6, MAVS,
B4GALT2, B4GALT3, BCL2, IDH2, ST8SIA1, NCOA4, KCNB1, USE1, BAG3, SLC11A2, DCTN2, RAPGEF3, BEAN1, CR1, SLC49A4, CALM3, CALM2, CALM1, RPS6KB1, DHFR, RBBP9, NCBP1, CAPN7, NRDC, BLVRB,
ANXA4, ENTPD4, B4GALNT2, VARS1, MTO1, REEP5, ABCB1, HPD, FANCL, LGMN, EPB41, NDUFAB1, STOM, RAB12, ZC3H12A, BNIP1, XPNPEP1, AMPD2, KCNJ13, HDAC10, OSTC, CERS1, BAMBI, DIRAS3, TPT1,
CALCOCO2, USP9X, CSTB, VAC14, TP53INP1, DUT, KRT9, AMBRA1, MAP1LC3A, RAB31, AKAP13, GNE, PLOD1, SEC31A, TIMD4, TMPRSS13, EXOC3, PDE6D, DGKD, EDA, RUBCN, AZU1, TSKU, PGM1, FCGR1A,
GZMH, ANXA2, HTRA1, S100A9, CMAS, PSAP, BPI, UTY, NHLRC1, SPTLC2, STX17, RAB5B, HSPD1, VPS33B, TIAL1, CAST, APEH, LXN, NPPB, GNPDA1, ACIN1, SYK, MRPS7, LGALS8, MAGI2,
MMP12, RAC2, SNF8, REN, KDELR1, CD1E, PTEN, TCN1, DCLK3, RPS6KB2, MIR210, ABCC4, IDE, LARS1, ITCH, MT3, GOPC, CA3, STX6, CYP2B6, CNTN3, NPRL3, CFTR, EIF4EBP1, VSX1,
NPPA, GNPTAB, HTT, RAB21, LAP3, ANXA6, FASLG, TGM2, ST8SIA2, PSMB4, ATG4B, SLC17A5, RALA, HLA-DMA, CLEC7A, ROCK1, IL22, PIKFYVE, CD55, ANTXR2
